# ITPKB-IT1

Organism: Homo sapiens
Source: miEAA, NPInter mature

microRNAs (6):
- hsa-miR-199b-5p
- hsa-miR-199a-5p
- hsa-miR-22-3p
- hsa-miR-1249-3p
- hsa-miR-874-3p
- hsa-miR-140-3p
